Gene set: OTX1
Species: Homo sapiens
Database: Harmonizome dataset Pathway Commons Protein-Protein Interactions
Description: orthodenticle homeobox 1. This gene encodes a member of the bicoid sub-family of homeodomain-containing transcription factors. The encoded protein acts as a transcription factor and may play a role in brain and sensory organ development. A similar protein in mouse is required for proper brain and sensory organ development and can cause epilepsy. Alternative splicing results in multiple transcript variants. [provided by RefSeq, Jan 2015] (NCBI Entrez Gene Database, 5013)
Link: http://www.ncbi.nlm.nih.gov/gene/5013
Set type: interacting protein
Association: protein-protein associations from low-throughput or high-throughput protein-protein interaction data
Measurement: association by data aggregation

Genes (8):
ADAMTSL4 CHIC2 DPY30 KRTAP4-12 MDFI RBPMS RGS20 SPRY2
